microRNA set: Tra2b
Species: Mus musculus
Database: miEAA, NPInter mature

microRNAs (13):
- mmu-miR-293-5p
- mmu-miR-194-5p
- mmu-miR-10a-5p
- mmu-miR-146b-5p
- mmu-miR-290a-5p
- mmu-miR-190b-5p
- mmu-miR-429-3p
- mmu-miR-133b-3p
- mmu-miR-10b-5p
- mmu-miR-292a-5p
- mmu-miR-28a-5p
- mmu-miR-190a-5p
- mmu-miR-200c-3p
